# GPR151 IDG GPCR ARCHS4 coexpression

Organism: Homo sapiens
Source: Enrichr library ARCHS4 IDG Coexp
Set type: genes whose expression correlates most with the named gene across public RNA-seq samples
Resource: http://amp.pharm.mssm.edu/archs4

Genes (299):
AC004980.7, AC026954.6, AC108448.2, AC109631.1, ACP4, ACTR3C, AHCTF1, ANKLE2, ANKRD49, ANO5, AOPEP, APPBP2, ARHGEF33, ASAH2B, ASTN2, ATP6V1A, B3GNT9, BLOC1S6, BRAT1, BRIP1, BTBD18, C2CD3, C2orf69, C4orf36, CADM1,
CCDC125, CCDC85C, CD200, CDC5L, CENATAC, CENPL, CEP43, CES5AP1, CFAP54, CGRRF1, CHRM1, CIR1P1, CLCN4, CLK3, CLN5, CMC4, CNOT7, CPEB4, CRHR1, CSKMT, CSPG4P12, CTAGE15, CTB-60B18.10, CTC-412M14.5, CTC1,
CTD-2537I9.19, CTD-2623N2.3, CYP4V2, CYSLTR1, DAGLB, DCUN1D2, DEGS1, DHX29, DIS3, DLX1, DNAJB9, DNAJC16, DNTTIP2, DQX1, DRC9, DTWD1, DUXAP9, E2F6, EGLN3P1, EIF4A2, EIF4E1B, EPB41L4A, ERO1B, EXOSC6, FAM110B,
FAM185BP, FAM227B, FAM241A, FASTKD2, FASTKD3, FAUP2, FCRLB, FGF23, FNDC7, FTO, GGCX, GGTA2P, GIPR, GNAI3, GPATCH11, GPR179, GPR82, GPRASP2, GRPEL2, H2BC26, H2BC7, H4C15, H4C16, H4C2, H4C5,
HASPIN, HAUS2, HES7, HIF1AN, HINT3, HLA-DQA1, HLTF, HMGN1P8, IFIT5, INS, INTS6, IQCF1, KANSL1L, KCNJ3, KLB, KLF7, KMT2E, KPNA5, KRABD2, KTI12, LPAR4, LRP6, MAP3K12, MCMDC2, MEAF6,
METTL2B, MIDEAS, MINDY3, MIS12, MORC4, MOSPD1, MPI, MPLKIP, MRAP2, MYO1H, NAF1, NCBP2, NDUFS7, NEDD4, NEGR1, NFE2L3, NFE2L3P1, NOP56, NR2C2, NSUN5P1, NUP210L, OAZ3, OR4A14P, OTUD7B, PABPC1P2,
PCDHB9, PCF11, PCNX4, PDCD4, PDLIM1P4, PEX26, PFKFB2, PGGT1B, PHC3, PIK3CB, PNPLA8, POLHP1, POLR2J3, POM121L14P, POM121L6P, PRKAG2, PRRC1, PRSS12, PTCD2, PYROXD1, QRSL1P3, RAB21, RAB26, RABGGTB, RASEF,
RBM4B, RBM7, RICTOR, RMND5B, RNF186, RNFT2, RP1-261D10.1, RP11-1109M24.14, RP11-16E23.4, RP11-229P13.27, RP11-308D16.2, RP11-340I6.6, RP11-400G3.3, RP11-401N16.2, RP11-403B2.10, RP11-467H10.1, RP11-467L13.4, RP11-480G7.2, RP11-496H1.1, RP11-526D8.11, RP11-553K23.2, RP11-577N1.2, RP11-728K20.1, RP11-757C15.4, RP11-810D13.1,
RP11-849F2.7, RP11-851M3.1, RP5-1065J22.4, RP5-862P8.2, RPAP2, RPL21P109, RPL7AP60, RPL7AP65, RPP14, SAR1B, SAXO5, SCAND2P, SFXN2, SIAE, SLC10A7, SLC16A9, SLC35E3, SLC9C1, SMARCE1P6, SMG1P7, SNHG32, SNX19P2, SNX32, SPATA31G1, SPDYE14,
SPDYE16, SPOPL, SPR, SPRN, SPRYD4, SRPRB, SRSF7, ST3GAL2, STEAP1B, SULT1B1, SYNGR4, TAF1D, TBXT, TCP11X1, TCP11X2, TEX2, THAP5, THNSL1, TIGD1, TIMM23B, TMED4, TMEM107, TMEM182, TMEM183A, TMEM196,
TMEM212, TMEM62, TNKS, TPM3P9, TRIM41, TRIM52, TRIM60P14, TRIP11, TSPAN12, TSPYL1, TUFT1, TYRO3P, UBQLN4P1, UCHL5, UMPS, USP50, USP8, VN1R84P, VPS53, WASH5P, WDPCP, WNT2B, XIAP, YIPF1, ZC3H14,
ZFP3, ZNF121, ZNF26, ZNF354C, ZNF383, ZNF431, ZNF449, ZNF454, ZNF558, ZNF561, ZNF562, ZNF575, ZNF610, ZNF627, ZNF630, ZNF638, ZNF649, ZNF662, ZNF684, ZNF789, ZNF79, ZNF8-ERVK3-1, ZNF852, ZSCAN9
